GO Molecular Function Annotations 2023
Organism: Homo sapiens
Source: Harmonizome
curated annotations of genes with molecular functions

## tyrosine 3-monooxygenase activity
Catalysis of the reaction: L-tyrosine + tetrahydrobiopterin + O2 = 3,4-dihydroxy-L-phenylalanine + 4-alpha-hydroxytetrahydrobiopterin + H2O. (Gene Ontology, GO_0004511)
Genes: TH

## 5alpha-androstane-3beta,17beta-diol dehydrogenase activity
Genes: HSD17B6, HSD17B7

## mitochondrial ATP-gated potassium channel activity
Genes: CCDC51

## histone H4K20 demethylase activity
Catalysis of the reaction: histone H4 N6-methyl-L-lysine (position 20) + 2-oxoglutarate + O2 = histone H4 L-lysine (position 20) + succinate + formaldehyde + CO2. This reaction is the removal of a methyl group from lysine at position 20 of the histone H4 protein. (Gene Ontology, GO_0035575)
Genes: KDM7A, PHF1, PHF8

## glucose-6-phosphate transmembrane transporter activity
Catalysis of the transfer of glucose-6-phosphate from one side of the membrane to the other. Glucose-6-phosphate is a monophosphorylated derivative of glucose with the phosphate group attached to C-6. (Gene Ontology, GO_0015152)
Genes: SLC37A1, SLC37A2, SLC37A3, SLC37A4

## UDP-glucose:glycoprotein glucosyltransferase activity
Catalysis of the addition of UDP-glucose on to asparagine-linked (N-linked) oligosaccharides of the form Man7-9GlcNAc2 on incorrectly folded glycoproteins. (Gene Ontology, GO_0003980)
Genes: UGGT1, UGGT2

## mechanosensitived potassium channel activity
Genes: KCNK4

## L-isoleucine transmembrane transporter activity
Genes: SLC43A1, SLC43A2, SLC6A20

## histone arginine deiminase activity
Genes: PADI2, PADI4

## sodium-dependent multivitamin transmembrane transporter activity
Catalysis of the transfer of a solute or solutes from one side of a membrane to the other according to the reaction: multivitamin(out) + Na+(out) = multivitamin(in) + Na+(in). Multivitamins include pantothenate, biotin and lipoate. (Gene Ontology, GO_0008523)
Genes: SLC5A6

## glutathione transmembrane transporter activity
Genes: ABCC1, ABCC4, ABCC5, GJA1, SLC13A3

## long-chain-acyl-CoA dehydrogenase activity
Catalysis of the reaction: acyl-CoA + ETF = 2,3-dehydroacyl-CoA + reduced ETF. (Gene Ontology, GO_0004466)
Genes: ACAD11, ACAD9, ACADL, ACADVL

## glucagon family peptide binding
Genes: GIPR

## oxaloacetate transmembrane transporter activity
Genes: SLC25A10, SLC25A11, UCP2

## N-acetylglucosamine deacetylase activity
Genes: NDST1, NDST2

## selenocysteine-tRNA ligase activity
Genes: SARS1

## L-tyrosine transmembrane transporter activity
Catalysis of the transfer of L-tyrosine from one side of a membrane to the other. L-tyrosine is 2-amino-3-(4-hydroxyphenyl)propanoic acid. (Gene Ontology, GO_0005302)
Genes: SLC16A10

## alkanesulfonate transmembrane transporter activity
Genes: SLC36A1, SLC6A13, SLC6A6

## fructose 1,6-bisphosphate 1-phosphatase activity
Catalysis of the reaction: D-fructose 1,6-bisphosphate + H2O = D-fructose 6-phosphate + phosphate. (Gene Ontology, GO_0042132)
Genes: FBP1, KHSRP

## histone H3K14 deacetylase activity
Catalysis of the reaction: histone H3 N6-acetyl-L-lysine (position 14) + H2O = histone H3 L-lysine (position 14) + acetate. This reaction represents the removal of an acetyl group from lysine at position 14 of the histone H3 protein. (Gene Ontology, GO_0031078)
Genes: HDAC9

## rRNA (uridine) methyltransferase activity
Catalysis of the reaction: S-adenosyl-L-methionine + rRNA = S-adenosyl-L-homocysteine + rRNA containing methyluridine. (Gene Ontology, GO_0016436)
Genes: FDXACB1, FTSJ3, MRM2, TRMT2B

## mRNA N6-methyladenosine dioxygenase activity
Genes: ALKBH5, FTO

## L-ornithine transmembrane transporter activity
Catalysis of the transfer of L-ornithine from one side of a membrane to the other. L-ornithine is 2,5-diaminopentanoic acid. (Gene Ontology, GO_0000064)
Genes: SLC25A15, SLC25A2, SLC7A1, SLC7A2, SLC7A3

## 3'-5' RNA helicase activity
Catalysis of the unwinding of an RNA helix in the direction 3' to 5'. (Gene Ontology, GO_0034458)
Genes: AQR, DHX38, DHX9, SKIC2, SUPV3L1, YTHDC2

## tyrosyl-RNA phosphodiesterase activity
Catalysis of the hydrolysis of a 5' tyrosyl-RNA phosphodiester bond between a protein and RNA. In picornaviruses, this covalent bond connects VPg, a viral-encoded protein essential for RNA replication, to the 5' end of all nascent picornavirus genomes; it is cleaved from viral RNA prior to its engaging in protein synthesis. (Gene Ontology, GO_0036317)
Genes: TDP2

## mitochondrial ribosomal large subunit rRNA binding
Genes: RPUSD4

## NADPH dehydrogenase (quinone) activity
Genes: CBR3, CBR4

## acetylcholine receptor inhibitor activity
Genes: GPIHBP1, LY6E, LY6G6D, LY6H, LYPD1, LYPD6

## L-methionine transmembrane transporter activity
Catalysis of the transfer of L-methionine from one side of a membrane to the other. L-methionine is 2-amino-4-(methylthio)butanoic acid. (Gene Ontology, GO_0015191)
Genes: SLC43A2

## L-asparagine transmembrane transporter activity
Catalysis of the transfer of L-asparagine from one side of a membrane to the other. L-asparagine is the L-enantiomer of alpha-aminosuccinamic acid. (Gene Ontology, GO_0015182)
Genes: SLC38A3, SLC38A5, SLC38A7, SLC38A9

